Organism: Homo sapiens
Source: Enrichr library Virus-Host PPI P-HIPSTer 2020
Set type: human proteins that interact, or are predicted to interact, with a virus or viral protein
Resource: http://phipster.org/

Genes (25):
- APP (amyloid beta precursor protein)
- BRCA1 (BRCA1 DNA repair associated)
- C4BPA (complement component 4 binding protein alpha)
- CD46 (CD46 molecule)
- CD55 (CD55 molecule (Cromer blood group))
- CFHR4 (complement factor H related 4)
- CSMD1 (CUB and Sushi multiple domains 1)
- CSMD3 (CUB and Sushi multiple domains 3)
- CSNK2A1 (casein kinase 2 alpha 1)
- ELAVL1 (ELAV like RNA binding protein 1)
- ESR1 (estrogen receptor 1)
- FN1 (fibronectin 1)
- GRB2 (growth factor receptor bound protein 2)
- ITGA4 (integrin subunit alpha 4)
- NPM1 (nucleophosmin 1)
- SELE (selectin E)
- SELP (selectin P)
- SRC (SRC proto-oncogene, non-receptor tyrosine kinase)
- STAT1 (signal transducer and activator of transcription 1)
- STAT3 (signal transducer and activator of transcription 3)
- SVEP1 (sushi, von Willebrand factor type A, EGF and pentraxin domain containing 1)
- YWHAE (tyrosine 3-monooxygenase/tryptophan 5-monooxygenase activation protein epsilon)
- YWHAG (tyrosine 3-monooxygenase/tryptophan 5-monooxygenase activation protein gamma)
- YWHAQ (tyrosine 3-monooxygenase/tryptophan 5-monooxygenase activation protein theta)
- YWHAZ (tyrosine 3-monooxygenase/tryptophan 5-monooxygenase activation protein zeta)

Gene set: Human rhinovirus A54 1B
